Organism: Homo sapiens
Source: Harmonizome dataset HMDB Metabolites of Enzymes
Set type: metabolite
Association: protein-metabolite associations by manual literature curation
Measurement: association by literature curation

Genes (51):
IL4I1, GPX4, AOC2, AOC3, EPX, LOX, XDH, ACOX1, GPX8, APP, PCYOX1, MAOB, DAO, SOD1, SOD3, HAO2, PIPOX, TPO, GPX5, PXDN, PPOX, SUOX, PNPO, MPO, PRDX5,
NOXA1, QSOX2, ACOX3, DHODH, HAO1, DDO, SOD2, GPX3, PAOX, PXDNL, SMOX, LOXL2, LPO, MAOA, PRDX6, GPX1, GPX2, DUOX2, DUOX1, GFER, GPX6, QSOX1, CAT, GPX7, NOXO1,
AOX1

Gene set: Hydrogen peroxide
An inorganic peroxide that has formula H2O2. (Chemical Entities of Biological Interest Ontology, CHEBI_16240)
Link: http://www.hmdb.ca/metabolites/HMDB03125
